Organism: Homo sapiens
Source: ChEA3, ARCHS4 co-expression library
Content: the 300 genes whose expression follows the factor's most closely across public RNA-seq samples

Co-expressed genes (300):
CA5A FAM221A SLC35E3 ZNF793 ZBTB8B ZNF445 MPV17L CYSLTR1 CCDC122 TMEM212 WDPCP ADAMTSL3 ZBTB8A RPS6KA5 WTIP ZNF713 TSLIG3C ZNF556 ZNF506 ODF2L PCDHA4 ASB3 ZNF891 AP4S1 RPAP2
ORC4 HNRNPA1P54 ZNF26 FAM228B METTL21A SHISA9 ZNF8 ACOT11 FRK CNKSR3 ZNF850 LRRC57 TLCD2 HTN1 MIPOL1 KIR3DX1 MCF2L2 FSIP2 CFAP69 AGO3 KIAA1328 INTU HELB TRIM72 CCDC125
ZNF774 TRIM73 CLN5 NPFFR1 PKD1L2 TCF23 C2CD3 GTF2IRD2 POLR2J3 HINFP GEMIN6 NEDD4 C5AR2 CFAP54 TMEM192 ACBD7 OLA1P3 ZNF562 ZNF383 HCAR1 OPA3 ZNF554 HERC2P5 RILPL1 HERC2P8
SFT2D2 MTO1 SULT1B1 NMNAT1 BCAS4 ASTN2 OR7D2 DMAC2L TCEANC2 ATP9B ZNF587 PEX26 ZNF37BP SLC9A4 BLOC1S6 SCAND2P ZNF320 TMEM182 MRPS17P1 GK5 GABPB2 TMEM45A TTC7B MYLK3 ZNF665
METTL2B ZNF70 USP8 RASEF P2RX5-TAX1BP3 ZNF785 ZNF382 XPNPEP3 PGBD4 SLC25A16 MORN3 FAM227A MORC4 TMEM266 ZNF519 MGAT4C PCDHB1 ZNF674 KPNA5 TOGARAM2 ABCC9 OPHN1 PPP5D1P SPATA6L ADAM32
XKR9 SH2D3A INO80C NUGGC CYB5R5 ZNF716 LINC02210 ABCA9 ZNF101 RAB1B ZNF829 RPP14 CATSPERG UBXN2A RNFT2 SPIRE2 CFAP92 ZBTB25 ZKSCAN3 GNRHR2 FBXL20 TCAF2 SDF4 ZNF675 ZNF273
MAPKAPK5 PCSK7 GALR1 SFXN2 RASGRP3 AP1M1 ATXN3 ZSCAN30 RDH13 XRCC2 GLB1L3 NUCB1 SZRD1 KIF6 DAPK2 ASPA APH1A ADGRD2 CNR2 SEC61A1 SPINK9 ZNF726 EFCAB12 KCNV1 ATP1A4
TPH2 FBXO48 SLC35A3 SCLY GANAB ZNF844 PCDHGA6 TSSC2 REXO1L1P OR7E94P ISY1-RAB43 CA5B HYKK GRAMD4P3 TIGD1 MDM4 PSPN TSPAN10 TMEM213 ZNF471 PDE4C CCDC30 CDKL5 WHAMMP3 IZUMO2
CCNB3P1 TBC1D8B CCDC169 GPR137C LRCH3 F2RL3 SPRYD4 ATP6V0A2 P4HB PCBD2 NXNL2 ZNF670-ZNF695 ZNF814 PARP15 CSPG4P12 TAF8 PAAF1 U2AF2 SLC27A5 EXOSC6 CLN3 CYP27C1 CCDC150 FBXO15 KCNE4
SLC14A2 ZNF264 ZNF37A DNAL1 FOXL2NB CEP43 RAD51D RAB35 NOL9 COX18 RBM22P2 KCNB1 SPC25 OPRD1 SLC26A8 TRIM41 RAB5C FGF13 NRDE2 SLC60A2 GADL1 ORAI2 ZBTB3 TMEM105 GJC1
POU5F2 MOGAT3 USP5 PTGES3L SLC36A2 PDZD7 LRRC59 SLFN12L PXMP4 AKR1B15 GRINA HLA-DQA1 TMEM116 TRAF7 MPLKIP HEMK1 HOOK3 EPB41L4A CCDC90B KCTD19 CFAP74 NOS1 LYRM7 NFE2L1 DLEU1
LRIG2 PKM SCAI RPAIN CRYBB2P1 ZNF791 ZNF557 PEAK1 ABHD18 GSTO2 CCDC144A YKT6 TMC2 ZFP14 ZDHHC24 MOGS RBM28 EFCAB11 TEX9 USHBP1 GTF2IP7 WDR1 KCNG4 MBD5 EYS

Transcription factor: ZNF431 (zinc finger protein 431)
